Gene set: Semaphorin-plexin Signaling Pathway (GO:0071526)
Species: Homo sapiens
Database: Enrichr library GO Biological Process 2026
Set type: genes annotated to a Gene Ontology biological process
Resource: http://www.geneontology.org/

Genes (41):
- ARHGDIA (Rho GDP dissociation inhibitor alpha)
- ERBB2 (erb-b2 receptor tyrosine kinase 2)
- FARP2 (FERM, ARH/RhoGEF and pleckstrin domain protein 2)
- FLNA (filamin A)
- MET (MET proto-oncogene, receptor tyrosine kinase)
- NRP1 (neuropilin 1)
- NRP2 (neuropilin 2)
- PLXNA1 (plexin A1)
- PLXNA2 (plexin A2)
- PLXNA3 (plexin A3)
- PLXNA4 (plexin A4)
- PLXNB1 (plexin B1)
- PLXNB2 (plexin B2)
- PLXNB3 (plexin B3)
- PLXNC1 (plexin C1)
- PLXND1 (plexin D1)
- RAC1 (Rac family small GTPase 1)
- RHOA (ras homolog family member A)
- SEMA3A (semaphorin 3A)
- SEMA3B (semaphorin 3B)
- SEMA3C (semaphorin 3C)
- SEMA3D (semaphorin 3D)
- SEMA3E (semaphorin 3E)
- SEMA3F (semaphorin 3F)
- SEMA3G (semaphorin 3G)
- SEMA4A (semaphorin 4A)
- SEMA4B (semaphorin 4B)
- SEMA4C (semaphorin 4C)
- SEMA4D (semaphorin 4D)
- SEMA4F (ssemaphorin 4F)
- SEMA4G (semaphorin 4G)
- SEMA5A (semaphorin 5A)
- SEMA5B (semaphorin 5B)
- SEMA6A (semaphorin 6A)
- SEMA6B (semaphorin 6B)
- SEMA6C (semaphorin 6C)
- SEMA6D (semaphorin 6D)
- SEMA7A (semaphorin 7A (JohnMiltonHagen blood group))
- SH3BP1 (SH3 domain binding protein 1)
- TREM2 (triggering receptor expressed on myeloid cells 2)
- TYROBP (transmembrane immune signaling adaptor TYROBP)
